Fanconi renotubular syndrome 5
Xenopus tropicalis, Alliance of Genome Resources disease annotations

A Fanconi syndrome that is characterized by proximal renotubular dysfunction from birth, followed by progressive kidney disease and pulmonary fibrosis and that has material basis in homozygous mutation in the NDUFAF6 gene on chromosome 8q22.

Identifier: DOID:0080761
Synonyms: Acadian-variant Fanconi syndrome; FRTS5
Parent terms: is a autosomal recessive disease; is a Fanconi syndrome
Evidence codes: IEA electronic annotation

Associated genes (1):
- ndufaf6 (NADH:ubiquinone oxidoreductase complex assembly factor 6): implicated via orthology, IEA based on NDUFAF6 (Hsa)
